African swine fever virus E75: curated Gene Ontology annotations
Source: UniProt-GOA
Evidence codes: ISS sequence or structural similarity

host cell cytoplasm (cellular component, GO:0030430)
- p27 (IAP-like protein p27): located in, ISS
- P29999 (Phosphoprotein p30): located in, ISS

host cell nucleus (cellular component, GO:0042025)
- P29999: located in, ISS
